# spastic ataxia 3

Organism: Xenopus laevis
Source: Alliance of Genome Resources disease annotations
Evidence codes: IEA electronic annotation

A spastic ataxia that is characterized by cerebellar ataxia, spasticity, hyperreflexia, urinary urgency and dysarthria, has material basis in homozygous or compound heterozygous complex genomic rearrangements involving the MARS2 gene on chromosome 2q33.

Associated genes (1):
- mars2.L (methionyl-tRNA synthetase 2, mitochondrial L homeolog): implicated via orthology, IEA based on MARS2 (Hsa)

Identifier: DOID:0050942
Synonyms: ARSAL; autosomal recessive spastic ataxia; Autosomal Recessive Spastic Ataxia With Leukoencephalopathy; spastic ataxia 3, autosomal recessive; SPAX3
Parent terms: is a autosomal recessive disease; is a spastic ataxia; is a hereditary spastic paraplegia; is a Leukoencephalopathies
